peroxidase activity (GO:0004601)
Homo sapiens, miEAA, GO Annotations indirect mature

microRNAs (282):
hsa-let-7a-5p, hsa-let-7b-5p, hsa-miR-1-3p, hsa-miR-100-5p, hsa-miR-101-3p, hsa-miR-106a-3p, hsa-miR-106b-5p, hsa-miR-10a-5p, hsa-miR-10b-5p, hsa-miR-1184, hsa-miR-1185-5p, hsa-miR-1205, hsa-miR-1207-5p, hsa-miR-1225-3p, hsa-miR-1236-3p, hsa-miR-124-3p, hsa-miR-1245b-3p, hsa-miR-1255a, hsa-miR-1255b-5p, hsa-miR-1257, hsa-miR-1262, hsa-miR-1265, hsa-miR-1271-5p, hsa-miR-1272, hsa-miR-1277-5p,
hsa-miR-128-3p, hsa-miR-1286, hsa-miR-1299, hsa-miR-1301-3p, hsa-miR-130a-5p, hsa-miR-132-3p, hsa-miR-1321, hsa-miR-1324, hsa-miR-133a-3p, hsa-miR-135a-5p, hsa-miR-137-3p, hsa-miR-143-3p, hsa-miR-144-3p, hsa-miR-145-5p, hsa-miR-146a-5p, hsa-miR-149-3p, hsa-miR-1587, hsa-miR-16-5p, hsa-miR-17-3p, hsa-miR-17-5p, hsa-miR-181a-5p, hsa-miR-182-5p, hsa-miR-1825, hsa-miR-1827, hsa-miR-188-3p,
hsa-miR-18a-3p, hsa-miR-1909-3p, hsa-miR-190a-3p, hsa-miR-190a-5p, hsa-miR-190b-5p, hsa-miR-192-5p, hsa-miR-193b-3p, hsa-miR-199a-3p, hsa-miR-199a-5p, hsa-miR-199b-5p, hsa-miR-200b-3p, hsa-miR-200c-3p, hsa-miR-203b-3p, hsa-miR-204-5p, hsa-miR-20a-5p, hsa-miR-20b-5p, hsa-miR-216b-3p, hsa-miR-219b-3p, hsa-miR-223-5p, hsa-miR-2392, hsa-miR-23a-3p, hsa-miR-23b-3p, hsa-miR-23c, hsa-miR-24-3p, hsa-miR-2467-3p,
hsa-miR-26a-5p, hsa-miR-26b-5p, hsa-miR-297, hsa-miR-29a-3p, hsa-miR-302c-5p, hsa-miR-302f, hsa-miR-31-5p, hsa-miR-3127-3p, hsa-miR-3140-3p, hsa-miR-3143, hsa-miR-3158-5p, hsa-miR-3165, hsa-miR-3173-3p, hsa-miR-3202, hsa-miR-324-5p, hsa-miR-335-5p, hsa-miR-340-5p, hsa-miR-342-3p, hsa-miR-34a-5p, hsa-miR-34b-3p, hsa-miR-34c-5p, hsa-miR-3605-5p, hsa-miR-3612, hsa-miR-3620-5p, hsa-miR-3662,
hsa-miR-3670, hsa-miR-3678-3p, hsa-miR-3679-5p, hsa-miR-3688-3p, hsa-miR-3688-5p, hsa-miR-375-3p, hsa-miR-377-3p, hsa-miR-379-3p, hsa-miR-3912-3p, hsa-miR-3912-5p, hsa-miR-3915, hsa-miR-3924, hsa-miR-3928-3p, hsa-miR-3929, hsa-miR-425-3p, hsa-miR-4257, hsa-miR-4265, hsa-miR-4266, hsa-miR-4268, hsa-miR-4270, hsa-miR-4271, hsa-miR-4279, hsa-miR-4281, hsa-miR-4287, hsa-miR-429,
hsa-miR-4296, hsa-miR-4322, hsa-miR-4328, hsa-miR-4441, hsa-miR-4455, hsa-miR-4464, hsa-miR-4474-3p, hsa-miR-4476, hsa-miR-4478, hsa-miR-449a, hsa-miR-449b-5p, hsa-miR-4533, hsa-miR-4649-3p, hsa-miR-4660, hsa-miR-4670-3p, hsa-miR-4674, hsa-miR-4685-3p, hsa-miR-4695-5p, hsa-miR-4699-5p, hsa-miR-4701-3p, hsa-miR-4716-5p, hsa-miR-4722-5p, hsa-miR-4724-5p, hsa-miR-4725-3p, hsa-miR-4725-5p,
hsa-miR-4728-5p, hsa-miR-4729, hsa-miR-4732-3p, hsa-miR-4733-3p, hsa-miR-4735-5p, hsa-miR-4739, hsa-miR-4747-5p, hsa-miR-4748, hsa-miR-4755-5p, hsa-miR-4756-5p, hsa-miR-4763-3p, hsa-miR-4764-5p, hsa-miR-4768-3p, hsa-miR-4768-5p, hsa-miR-4773, hsa-miR-4777-5p, hsa-miR-4779, hsa-miR-4780, hsa-miR-4790-3p, hsa-miR-484, hsa-miR-485-5p, hsa-miR-5006-3p, hsa-miR-5011-5p, hsa-miR-5047, hsa-miR-5093,
hsa-miR-510-5p, hsa-miR-511-3p, hsa-miR-516a-3p, hsa-miR-516b-3p, hsa-miR-5187-5p, hsa-miR-518d-5p, hsa-miR-518e-5p, hsa-miR-518f-5p, hsa-miR-5193, hsa-miR-5195-3p, hsa-miR-5196-5p, hsa-miR-5197-5p, hsa-miR-519a-5p, hsa-miR-519b-5p, hsa-miR-519c-5p, hsa-miR-519d-3p, hsa-miR-520c-5p, hsa-miR-521, hsa-miR-522-5p, hsa-miR-523-5p, hsa-miR-526a-5p, hsa-miR-532-3p, hsa-miR-539-5p, hsa-miR-548au-3p, hsa-miR-552-5p,
hsa-miR-558, hsa-miR-5582-5p, hsa-miR-567, hsa-miR-5683, hsa-miR-5690, hsa-miR-5696, hsa-miR-5697, hsa-miR-570-3p, hsa-miR-5700, hsa-miR-589-3p, hsa-miR-589-5p, hsa-miR-6083, hsa-miR-6124, hsa-miR-6128, hsa-miR-6134, hsa-miR-622, hsa-miR-623, hsa-miR-644a, hsa-miR-650, hsa-miR-6510-5p, hsa-miR-660-3p, hsa-miR-664b-5p, hsa-miR-665, hsa-miR-6721-5p, hsa-miR-6722-3p,
hsa-miR-6728-3p, hsa-miR-6734-3p, hsa-miR-6736-5p, hsa-miR-6746-5p, hsa-miR-6749-3p, hsa-miR-6753-5p, hsa-miR-6754-5p, hsa-miR-6756-3p, hsa-miR-676-5p, hsa-miR-6771-5p, hsa-miR-6780b-3p, hsa-miR-6780b-5p, hsa-miR-6783-5p, hsa-miR-6785-5p, hsa-miR-6804-5p, hsa-miR-6808-5p, hsa-miR-6809-3p, hsa-miR-6809-5p, hsa-miR-6815-3p, hsa-miR-6817-3p, hsa-miR-6818-3p, hsa-miR-6826-3p, hsa-miR-6832-3p, hsa-miR-6833-3p, hsa-miR-6847-5p,
hsa-miR-6867-5p, hsa-miR-6873-3p, hsa-miR-6876-5p, hsa-miR-6880-5p, hsa-miR-6883-5p, hsa-miR-6884-5p, hsa-miR-6891-5p, hsa-miR-6893-5p, hsa-miR-7-5p, hsa-miR-7110-3p, hsa-miR-7113-5p, hsa-miR-7160-5p, hsa-miR-7162-5p, hsa-miR-744-5p, hsa-miR-766-5p, hsa-miR-7705, hsa-miR-7847-3p, hsa-miR-7854-3p, hsa-miR-7973, hsa-miR-8064, hsa-miR-8071, hsa-miR-8087, hsa-miR-8485, hsa-miR-873-5p, hsa-miR-875-3p,
hsa-miR-891a-3p, hsa-miR-9-5p, hsa-miR-92a-3p, hsa-miR-93-5p, hsa-miR-940, hsa-miR-96-5p, hsa-miR-98-5p
